Set: Ventral tegmental area
Species: Mus musculus
Database: Enrichr library Allen Brain Atlas
Set type: genes expressed above or below the brain average in a brain structure
Resource: http://www.brain-map.org/

Up-regulated or higher (301):
Grp, A1bg, Abra, Acmsd, Acrv1, Actl7b, Adamtsl1, Adgrv1, Ahctf1, Aida, Akr1b1, Akr1b10, Aldh1a1, Angptl3, Angptl7, Ankk1, Ankrd34b, Anxa1, Apba1, Apln, Aqp2, Arg1, Arl10, Armcx3, Art4,
Asb15, Asb9, Asnsd1, B3galt4, Batf3, Bet1, Birc3, Bnc2, Brca2, Brd1, C11ORF86, C1ORF146, C1ORF158, Cabp4, Cadps2, Carmil3, Casr, Cast, Ccdc138, Ccdc158, Cd180, Cd200r1, Cdc42ep5, Cdc6, Cdk18,
Cdkn1b, Ces4a, Cfap251, Cftr, Chaf1a, Chaf1b, Chchd1, Chrdl1, Chrm5, Chrna1, Chrna5, Chrnb1, Chrnb3, Chtf18, Cish, Clcc1, Clec4d, Clrn3, Cmbl, Cmklr1, Cmklr2, Cntnap4, Col11a1, Colec12, Cpne1,
Cpxm2, Crebzf, Crip1, Crybg2, CSHL1, Cst8, Ctnna1, Ctns, Ctxn2, Cubn, Cys1, Dcn, Ddc, Decr1, Dennd1b, Dhrs7c, Dlgap5, Dlk1, Dnaaf19, Dnase1l3, Dnhd1, Dntt, Dppa4, Drd2, Ears2,
Ech1, Efcab5, Eml2, En1, En2, Epcam, Ephx3, Eps8l1, Erbb4, Exosc4, F2, F2r, Fabp5, Fam181b, Fam184a, Fcgrt, Fdft1, Fgf21, Fgf3, Fmnl3, Foxa1, Fzd2, G6pc1, Gabrp, Gask1a,
Gch1, Ggct, Ghr, Ghsr, Glce, Glra3, Gpr22, Gpr65, Grb10, Grip2, Gsta3, Gucy2c, Haus6, Hgd, Hhat, Hjv, Hmgcs2, Hmx3, Hpx, Hspa13, Ifit1, Ifitm3, Igf2, Igsf10, Il13ra1,
Il2rg, Il31ra, Il6ra, Ino80c, Iqcj, Irf6, Isl2, Itgae, Itln1, Kank4, Kansl1l, Kcnd3, Kcnh8, Kcns3, Kif18b, Klhl1, Lair1, Lclat1, Ldoc1, Lep, Lgals3, Lix1, LOC102723903, Lpcat1, Lrch1,
Lrrc3b, Lrrc55, Ltbp1, Lyzl4, Magohb, Maoa, Mapk1ip1l, Ebf3, Mboat1, Mettl22, Mfsd6l, MMP23B, Mospd3, Mpo, Mpzl2, Muc20, Mustn1, Mylk, Myoc, Nags, Nedd9, Nhlh1, Nkg7, Nox4, Noxo1,
Nrip2, Ntf3, Ntn1, Ntsr1, Nup155, Nupr1, Oasl2, Odf4, Omp, Or4d5, Or4k1, Or4q3, Or51b6, Or52h1, Or5a1, OR7A17, P2rx3, P2ry10, Pah, Pappa, Pax7, Pbx3, Pcdha2, Pcdhb3, Pigl,
Pitx2, Pla1a, Pla2r1, Plb1, Pms1, Pnpla2, Ppm1n, Ppp3r2, Prpf40b, Prr5, Prss50, Ptger2, Ptger4, Qprt, Qrich2, Rai14, Ret, Rgn, Rimklb, Ripk3, Rnase4, Rnf135, Rrh, Sack1d, Samhd1,
Sardh, Scg2, Scn7a, Sdc2, Selp, Serpina11, SERPINB4, Shcbp1, Slain2, Slc10a4, Slc17a2, Slc17a8, Slc18a2, Slc25a13, Sat2, Slc46a2, Slc5a11, Slc6a16, Slc6a3, Slc7a5, SLCO1B3, Sncg, Spmap2l, Taar5, Tacr3,
Teddm1a, Tekt4, Tex11, Timcc, Tmem186, Tmprss11d, Tmprss3, Tmtc4, Trim7, Twist2, Tyrp1, Uap1l1, Ugt1a1, UGT1A4, Vhl, Vipr2, Vit, Vwa1, Wnt5a, Xpc, Xrcc3, Ydjc, Zbtb5, Zfp618, ZNF275,
ZNF395

Down-regulated or lower (300):
Ctbp2, Slf1, Trim11, Srsf4, Mtdh, Npvf, Dgki, Egfl7, Cic, Snrnp200, Unc45a, Slc4a1ap, Lrrtm3, Lipc, Scnn1a, Npm3, Hsf1, Nras, Qtrt2, Csad, Smox, Lrp12, Fstl4, Limk1, Tm2d2,
Plk5, Nog, Zfp62, Chst14, Pds5a, Krt12, Hcn1, P3h3, Gpatch1, Arpc2, Foxa3, Fndc3b, Psmd8, Jmjd1c, Rtn4r, Mphosph10, Ctcf, Il36g, Gnptab, Krt79, Taf3, ZNF408, C9ORF3, Itgb1bp2, Terf2ip,
Tomm34, Galnt9, Npb, Rab3d, Ocm, Ca11, Cnot8, Tmem215, Hebp2, Sack1a, Tnfaip8, Gigyf2, Eif2a, Fam81a, Exoc8, Ccdc91, Sec24d, Ddhd2, Capg, Mageb5, Zkscan3, Zmynd10, Atp8b3, Prrg2, Slc17a7,
Slurp1, Rnf20, CLEC18B, Cox11, Slc17a5, Fyco1, Dync2i1, Rev1, Itpa, Calhm6, Baz1a, SERHL2, C20ORF194, Plekhg4, E2f3, Lrriq1, C1ORF112, Prr3, Nptx1, Dlg5, Rp2, Hkdc1, Tmem202, Ucma, Pyroxd2,
Pon2, Fras1, Glmn, Cyth2, KIAA1324L, Agxt2, Cr1l, Rab3ip, Tyw1, Islr2, Mstn, C2ORF54, Dpf3, Angel1, Kctd17, REN, Nab1, Gpr135, Rbmx, Grap, Pim3, Rbfox1, Fbxw7, Uhrf2, Efhc1,
Tnrc18, Map3k15, Atl2, Adcy1, Dtna, Map2k7, Apba2, Hus1b, Nudt13, Adamts13, Pcdha12, Dusp18, Clcnka, Slit3, Jagn1, Vegfc, Rnf41, Adamdec1, Fam107a, Adam2, Lnx1, Mepe, Ppil4, Gab3, Stox2,
Arap1, Msl2, Crebbp, Scyl3, Ccdc57, Tbp, Prkcz, Psmd12, Zfp316, Adora1, Trat1, Arl5b, C9ORF117, Lrrc4, Slc11a1, Itprip, Pgm5, Laptm4b, Scrt2, Flvcr1, Kcns2, Lrrc23, Top2b, Bag4, Kdm5c,
Pop5, Gabra5, Ptprr, Rps6ka2, Gmppb, Mbip, Gen1, Homer3, Ctnna2, Mrps11, Robo3, Abhd6, Nr3c1, Mgat4a, Zmym1, Abraxas1, Wdr54, Tnni2, Gtf2h4, Coq9, Orc2, Hecw1, C9ORF173, Zfp287, Tesc,
Atp10a, Nfam1, Slc35a4, Rnf146, Lmnb1, Sorbs1, Mafb, Polr2e, Zfp800, Or52j3, Sun3, Rexo1, Pttg1ip, Sephs2, Fezf2, Fbrsl1, Slc39a2, Klf12, Ccdc146, Zfp608, Tpcn1, Barx1, Drc5, Cyb5r2, Oas3,
C6ORF201, Txk, Prkcd, Tns4, Mapk14, Dytn, Golga1, Mdga2, Slc12a9, Spata22, Ap1s2, Plekha4, Ndufb11, Mapk15, Jph1, Ap4s1, Kcnab1, Slco1c1, Zdhhc7, Eif1ad, Myorg, Vps45, Hlf, Galk2, Sephs1,
Dnai1, Tmem129, Nasp, C10ORF107, Slc26a9, Irs2, Nek3, Nup62, Adamts14, Rtn4rl2, C4ORF17, Med25, Dixdc1, Xdh, Plpbp, Tnfsf8, Lcn6, Dmrtc2, Mindy3, C19ORF67, Wnk4, Sf3b1, Ca7, Hivep3, Twist1,
Prdm10, Fam131a, Hif1an, Shbg, Jmjd6, Cbl, Acox3, Nlrp10, Stac, Unc13d, Wbp11, Jazf1, Fam180a, Isg20l2, Tada1, Tnfrsf13b, Zbtb16, Dpp3, Cdk5, Wdr82, Tbx4, Ccdc121, Slc41a1, Pkp2, Ormdl2
